# ZNF16 (zinc finger protein 16)

Organism: Homo sapiens
Source: ChEA3 tissue library, osteoblast
Content: genes co-expressed with the factor in samples of this tissue

Co-expressed genes (300):
FAM227B RP11-484L7.1 METTL25 MCM9 CC2D2B TAC4 RP11-646I6.3 ZNF660 PGBD2 ZFP82 NRDE2 GTF2IP7 C10orf53 FZD3 ERVW-1 AC114812.9 CTD-2554C21.2 RP11-455G16.1 SMAD2 ARHGAP15 ZNF200 ZNF555 RP5-1063M23.3 RP11-15J10.8 ZNF568
ZNF124 OR7A5 DIPK2B ZNF552 NDUFB9P1 CIAO2AP1 EFCAB12 ANKUB1 ZNF385C ZNF669 AC008072.1 ANKRD36BP2 IGFL4 HMGB1P23 SULT1C5P CTD-2179L22.1 RP11-467I20.4 ALG11 INSL6 FBXO15 FAM47E ACACA ASPA TBC1D32 DELEC1
LECT2 GDI2 METTL6 FGF13 VNN3P ZNF562 ADH4 ADAM32 CD6 ZNF233 ACSBG1 EYS RP11-749H20.3 MOCS3 LGR6 RP11-384L8.2 RP11-9J18.1 AL365202.1 SERPINA10 ANKRD20A19P AC011242.5 ANXA13 SLC1A6 RMP64 EFCAB3
MEGF11 PDE12 AFG1L FCRL5 ELOA3P RP11-452D2.2 ASB4 ZNF415P1 CCL16 MS4A6A CCDC169 RP11-226E21.4 ZSCAN31 CHP2 ZDHHC15 ZNF527 CTCFL RCVRN B3GAT1 ZNF670-ZNF695 ZNF571 TRAPPC3L SNAI3 RP11-829H16.5 SLC60A2
CDH5 DNM1P51 LRRTM2 C4BPB PATE4 POU5F2 CCDC171 CDKAL1 CTD-2017C7.3 TIGD1 SLC4A10 CYP46A1 RP11-320P11.1 ELP2 COX18 LHFPL5 RGSL1 ZRANB3 ZFAT ZBP1 SLC5A12 ZNF627 HMGN1P12 CSMD3 DYNAP
RCL1 RP11-386I23.1 CNOT2 B4GALNT2 ZNF717 MRPS21P7 ABO CTNNB1 RP4-809F4.1 FADS1 RP11-231N9.1 SMG1P4 DNAH7 ASCC1 DNAJC19P6 TSEN2 RP11-1023L17.2 STK31 TCEANC TMEM236 RPS4XP5 NPAP1 ONECUT3 POLR3DP1 AKR1B15
ACSM2A AC084290.2 TRAF3IP3 ERVFRD-1 AP3B2 OSBPL10 YBX1P7 ZNF268 ZNF484 CFAP69 LAX1 H2BC15 KCNE1 BPHL CFL1P3 RP5-994D16.11 USH2A KCNV1 KAT7 SLC22A25 ZNF442 CAPS2 PIK3C2G CIITA SLCO4C1
RP11-420B22.2 SLC18A1 RALGAPA1P1 ZNF483 ZNF549 RP11-124L9.2 ZSCAN2 HSPBAP1 PPP1R17 ITK VTI1A SDS ERCC4 PTPRC PPEF2 RP11-484L7.2 GUSBP2 NRSN1 UBE2CP3 SCD RP11-1J11.1 RP11-98J23.1 MCPH1 AL353662.1 SLC25A39P1
GPR137C TMC2 USP3 ZNF410 REPS1 CTB-159G17.4 DIP2C-AS1 ZBTB3 APOL4 RP1-102G20.4 SPECC1 ANKRD44 ZNF426 RP11-423E7.1 AC005086.3 FMO5 RP11-272L13.4 PCDHGB8P POFUT3 RP1-27C22.1 AC007327.6 SSXP10 TMPRSS2 RP11-176H8.1 ATP6V0A2
SPATA6L SUMO2P14 PLCG2 AC000367.1 GOLGA2P5 H1-5 TNPO1P1 MATCAP2 AC006994.1 INSIG1 NCOA4 FBXL13 DDI1 RP11-162A12.3 PDE6A RNF144A GAN WWOX SLC25A47P1 GVQW1 SLFN5 RABGAP1L PLLP HLA-DOA DIS3L2
AC092881.1 KIAA0825 NOTCH2NLA ABCB5 ATE1 PHF3 ZNF429 N4BP2 PRDM14 INTU SMAD1 COX5BP3 CPSF2 MYORG SUMO2P8 ANKRD30BL LPAL2 OTUD4P1 RP11-21M7.2 ZNF19 HTN1 HSPE1P13 AP5S1 AC004945.1 AC003989.4
EPC1 AC005752.10 ELOBP4 RIMBP3C RAB37 GALR1 HSBP1P1 SNRPGP18 RP4-777G9.1 CTD-2008O4.1 H4C4 MAPK9 HLA-Z RP11-277I20.2 RP11-410C4.2 SLC24A2 HNRNPA1P76 RP1-34B20.21 PALS2 MTRNR2L10 RP11-81B10.2 RP11-475E11.2 RPS16P5 GADL1 HELQ
